Relations of Homo sapiens ALOXE3 in curated interaction databases, through Pathway Commons

ALOXE3 interacts with ALOX12B (IntAct) [PMID 22622417]; ALPK1 (BioGRID) [PMID 26186194, 33961781]; B3GALNT1 (IntAct/BioGRID) [PMID 26186194, 28514442, 33961781]; BEX5 (BioGRID) [PMID 33961781]; C20orf96 (BioGRID) [PMID 26186194]; CCDC27 (IntAct/BioGRID) [PMID 28514442, 33961781]; CCDC88C (BioGRID) [PMID 33961781]; DNAAF2 (IntAct/BioGRID) [PMID 28514442, 33961781]; DPPA4 (IntAct/BioGRID) [PMID 26186194, 28514442, 33961781]; EDEM3 (IntAct/BioGRID) [PMID 28514442, 33961781]; ESR2 (BioGRID) [PMID 29509190]; FAM177A1 (BioGRID) [PMID 33961781]; FOXA1 (BioGRID) [PMID 30572598]; GALNT9 (BioGRID) [PMID 33961781]; GLIPR1 (IntAct/BioGRID) [PMID 26186194, 28514442, 33961781]; GLYR1 (BioGRID) [PMID 26186194, 33961781]; HERC4 (IntAct/BioGRID) [PMID 28514442, 33961781]; HOOK1 (IntAct/BioGRID) [PMID 28514442]; HSPA8 (IntAct/BioGRID) [PMID 28514442, 33961781]; HSPD1 (IntAct/BioGRID) [PMID 28514442]; IFNA4 (BioGRID) [PMID 33961781]; MAX (BIND) [PMID 12808131]; MORN3 (IntAct/BioGRID) [PMID 28514442, 33961781]; MYC (BIND) [PMID 12808131]; NBEA (IntAct/BioGRID) [PMID 28514442, 33961781].
ALOXE3 interacts with NDUFS5 (BioGRID) [PMID 33961781]; NECTIN2 (IntAct/BioGRID) [PMID 28514442, 33961781]; NONO (BioGRID) [PMID 33961781]; NRSN1 (BioGRID) [PMID 33961781]; PLEKHB2 (BioGRID) [PMID 26186194]; PLK2 (BioGRID) [PMID 33961781]; POU2F1 (BioGRID) [PMID 33961781]; PRKAG2 (BioGRID) [PMID 33961781]; RCAN2 (BioGRID) [PMID 33961781]; RGS3 (BioGRID) [PMID 33961781]; RNF111 (BioGRID) [PMID 33961781]; RNF6 (BioGRID) [PMID 33961781]; RPS19BP1 (BioGRID) [PMID 33961781]; SFR1 (BioGRID) [PMID 33961781]; SRC (IntAct/BioGRID) [PMID 28514442, 33961781]; TBC1D22B (BioGRID) [PMID 33961781]; TGM1 (IntAct) [PMID 22622417]; TLR7 (BioGRID) [PMID 33961781]; UBALD2 (BioGRID) [PMID 33961781]; VEGFB (BioGRID) [PMID 26186194]; WNT8B (BioGRID) [PMID 33961781]; YY1 (IntAct/BioGRID) [PMID 32296183]; ZBED1 (BioGRID) [PMID 33961781]; ZC3HC1 (BioGRID) [PMID 33961781]; ZFHX4 (IntAct/BioGRID) [PMID 28514442, 33961781].
ALOXE3 interacts with ZIC1 (IntAct/BioGRID) [PMID 28514442, 33961781]; ZNF154 (BioGRID) [PMID 33961781]; ZNF76 (IntAct/BioGRID) [PMID 32296183]; ZSCAN12 (IntAct/BioGRID) [PMID 28514442, 33961781].